PD231319
Homo sapiens, Probes & Drugs

Targets (8):
- HTT (huntingtin): biochemical pActivity 4.45
- MAPT (microtubule associated protein tau): biochemical pActivity 4.68
- PTBP1 (polypyrimidine tract binding protein 1): biochemical pActivity 4.5
- HPGD (15-hydroxyprostaglandin dehydrogenase): biochemical pActivity 4.65
- ALDH1A1 (aldehyde dehydrogenase 1 family member A1): biochemical pActivity 4.7
- PTPN11 (protein tyrosine phosphatase non-receptor type 11): biochemical pActivity 4.7
- LMNA (lamin A/C): biochemical pActivity 4.7
- RORC (RAR related orphan receptor C): biochemical pActivity 5.23; cellular pActivity 7.07
